Medial amygdalar nucleus, posterodorsal part, sublayer a
Mus musculus (genes given as human orthologs), Harmonizome dataset Allen Brain Atlas Adult Mouse Brain Tissue Gene Expression Profiles

Set type: tissue
Association: gene-tissue associations by differential expression of gene across tissues
Measurement: gene expression by in situ hybridization

High expression (677):
YEATS2, TRHR, C11orf65, SPEM1, ODAPH, THRA, TFR2, CCDC42, PEX5, MAEL, BRINP3, LGALS12, SFSWAP, NR2F1, TMEM215, TTK, LSAMP, TMEM116, NUP160, DHCR7, RAG1, TMEM179, IFT56, TRIM26, ESR2,
SLC18A1, ENAM, ARF1, GSTZ1, RIOK3, PNLIP, DBN1, HAPSTR1, RNF217, MSTN, NPY2R, THBS3, ZSWIM1, RBM18, UNC5D, RAD21, RPL21, IL17D, DEUP1, DMXL2, GRIK5, MEMO1, MYH4, IL2RG, CD163,
EGLN2, DHRS4, PCDH19, ANKRD27, CDH4, IFI35, CCL24, LY6H, GREB1, RAB2A, HENMT1, ILF2, ECEL1, VRK2, NPTX1, CRIM1, CYB5B, FLI1, RAB3GAP2, PCDHA4, PCDH18, CBL, CUL1, ADCY6, PPP1R3G,
ATP12A, RFC5, AK2, SUN5, AUTS2, BCLAF1, ALDH3B1, CBX3, CABIN1, S100G, TMEM82, INHA, MRPL27, LMAN2L, ZBTB34, BEND7, PDXP, LGALS4, MYLIP, SON, BRINP2, JPH4, ZNG1A, TENT4B, TYR,
SCN5A, AURKC, GADD45B, FOXO1, AP1S2, AP3D1, TOX3, PIAS4, PDCD4, RUNX3, LTBP4, CD3E, PNCK, PIK3R5, FHIP1A, SOCS2, MAPK1, LENEP, CPA3, PCGF6, UNC5A, MXD4, PLAGL1, TMEM128, EXOSC5,
GABRB1, ACAT1, LCN2, GET4, ZGPAT, GFOD2, FNDC4, SDK1, CCDC159, CDH13, USF1, PAOX, PDLIM1, MBTD1, DYRK1A, RSL24D1, REEP3, TERT, HNF1B, ERMAP, POMGNT2, RGCC, IL38, SLC29A3, PSMB5,
ADAM2, RAB11B, LRRC25, ZDHHC13, GNAZ, UMPS, RASA1, SMC5, NUDT7, DLG4, SUMO2, ATP2B4, LILRA5, TNRC6B, NEGR1, BEX1, BTN2A2, SACK1F, ZNF14, TMIE, PTPRN, FGA, INMT, SLC2A9, ST3GAL1,
ABR, TRRAP, PDLIM5, TRMT6, B4GALT2, ALDH6A1, CALHM5, GTF2F2, ESR1, CBLC, HINFP, ANKLE2, NSUN2, ITM2C, ERH, TMEM273, ASPRV1, ARHGEF16, RPSA, ZNF558, DPEP2, ASTN1, MET, ACVR2A, MOXD1,
ANKRD42, CHMP4C, LPIN3, SYPL2, GDF6, CHEK1, ANKMY2, CCIN, GPR162, EFNA3, SUGT1, LAMC1, PISD, AP5M1, TIFAB, STC2, ZMYND11, CCKAR, RAPGEF4, AAMP, NOC2L, MTSS2, IL25, NPAS4, SLC31A2,
SLC2A3, NUP85, SVOPL, CPNE2, RARS2, AKAP3, TOMM6, SLC52A2, SLCO3A1, OR14J1, RRS1, RAD54L, TWF1, PDE6H, DISP3, NHSL1, USP36, CNOT7, WNT5A, ALOXE3, KLHL10, NUP58, LHX2, C19orf67, PCDHB14,
NEO1, SPINK1, SLPI, CDH16, TADA1, PIGM, KCTD13, PGRMC1, UCP2, PIK3R2, TUSC1, FLVCR2, C19orf81, POPDC1, LRRC41, KANSL1, RAD54B, CSE1L, RAB27A, RAB24, HSPA1L, MYLK3, MTF1, TMEM106B, RFX3,
ARHGAP45, TBC1D10B, ERLEC1, SPATA32, TDRD3, KPRP, PRXL2C, FLOT1, XPO7, PDE11A, CSNK1G1, AIPL1, EFTUD2, EEFSEC, REEP6, CDKN2C, TEKT3, CPT1C, GRIA2, EXOC7, MRPL52, OMA1, LUC7L2, DSG1, OPN1LW,
INO80, GCGR, SLC13A5, CARTPT, UBL4A, RPL7A, SMOC1, SOX18, ZDBF2, COMMD5, MFRP, PRR12, HTR3A, GSDMA, CINP, WFIKKN2, SNRPA1, C1QB, H2AC25, FGF8, YIPF4, ESYT3, SGCE, NANP, KIAA0825,
ZNF48, VEGFC, MFSD2A, C3orf38, SPIN1, COPS8, HOOK1, EPPIN-WFDC6, EYA2, WNT8A, WDR19, FKBP9, CORT, N4BP2, GRHL1, EEF1G, SOX12, MARCHF3, TMEM240, CPNE7, RASAL1, ROR2, SLC34A3, HPCAL4, ARTN,
SSR3, OXTR, ANKDD1B, GNGT2, ASIC3, SERTM1, ATP6V1D, OTUD6A, HES5, CCDC146, SPAG8, BNC1, LIME1, NFIB, TMEFF2, CCDC137, NUP35, ZNF524, HAND1, YAP1, SLC45A2, DOCK4, VIL1, CYCS, TSPAN33,
PEA15, OCLN, PPP1R18, PLEKHA1, SLC30A8, KDM4B, PAK3, MOCOS, CASR, PRM3, ANAPC13, PABIR1, GRIK1, RSPH4A, NT5C3B, CD300LF, USP30, HNRNPK, INTS10, EDNRA, ANKMY1, GALNT16, MFGE8, CACNA1H, CD2AP,
SLCO2B1, ACTG1, APBB1IP, GRIA1, MFNG, IST1, VWA2, RCL1, SIX1, MICAL2, SLC5A3, CELF3, DMTN, CALML4, NYX, RGL1, OR4C45, SLC16A2, RSPO3, CLTRN, ELMO2, NCAM2, PIP5K1B, FGD4, SART1,
OPN1SW, DYNC1LI1, C18ORF21, SYNCRIP, SMG1, EIF4A2, SNAP23, PTPN5, ALX3, SLC35F5, COL25A1, ZXDC, RRP9, EIF4ENIF1, CYB5D2, DLGAP1, ACTN1, CSPG4, SBF2, RAB38, AURKB, RUNX1T1, PFAS, AK1, ALDH18A1,
MRPS5, GALNT18, LPL, LYPD1, NECTIN1, ZKSCAN1, ACOT8, HEPH, BID, PCDH8, CAP1, CARM1, VPS16, FAT4, KLK5, PRKG1, NAA16, SEPTIN6, COMMD7, IZUMO3, CHRNA7, PIP5K1A, TMEM9, CHL1, SCLY,
PPAT, BMP2, DRAXIN, PLXNC1, ARPC5L, TGS1, TMEM64, CFAP410, PNMT, ANKRD34A, LYZL6, IFT27, GATA3, AMDHD2, NLE1, SBNO1, NLGN2, CLIP4, GSTM4, FBXL6, DNAJC16, CCNB2, ORMDL2, ZNF25, GALNT11,
DDOST, UBXN2A, LYPD5, HNRNPDL, CCDC122, TLX1, UPF1, SLC25A22, LUC7L, SH3RF2, SLC22A13, ADCK2, NECAB2, ADORA2B, PAPOLA, RBM26, DNER, TLE6, ARID4A, PICK1, NLRP2, CAMSAP1, MOGAT2, KAT7, UCN3,
B3GNT1, PDE6A, KCNC4, TASOR, PCK1, ADAM7, FBXO8, SLC22A24, NUAK1, HAP1, NMI, MSR1, GLRA3, TXNDC11, PLD3, KBTBD7, DPYSL4, ADGRB3, GTF2A2, RPL31, GPT2, BTG3, EFCAB7, DRAP1, ALPL,
ISX, BAHCC1, CXorf66, TRIQK, DCAF7, HNRNPC, L2HGDH, MEST, TLX3, TMC4, TMA16, ZNF502, TAF7L, PCDH20, MRM2, CEP57L1, WDR37, TOR1A, UBTF, ILKAP, RNF2, PCDH17, NUP88, ADGRA1, TEAD2,
NLRP4, RAD51AP1, FOXR1, KLHDC8B, PRPF3, CMTR1, CBX1, CRTC1, HNRNPF, EIF4A3, EIF4A1, SUPT6H, NDUFB9, TAF5L, ETS2, ISM1, FIZ1, AP1S1, PAXX, CTDSPL2, EXD2, GUCY2F, MTERF4, SLC23A1, LCK,
SLC11A1, CPNE6, PLA2G2C, EIF2AK4, SLX9, KLHL3, SLC22A12, GPN2, NR2E1, RDH12, GNPAT, VIPAS39, SPICE1, TMEM100, KALRN, TRIR, TRIM68, TOP3B, NME4, CD300LB, CACUL1, PXDN, BHLHA15, F8, MRI1,
CHST1, ELOF1, SPTLC1, CHST11, ARHGAP1, KCNK10, C11orf58, DNAJB11, RGR, IRS2, ERICH6B, LRCH4, DHFR, MCOLN2, TRIM24, VPS54, PRXL2A, EPS8L1, XKR4, PIK3CG, CDK20, MOV10, B3GNT2, CST7, BCL11B,
FBXO16, APLF, PSME1, FGF5, JHY, STAC2, NOB1, CRYM, TMEM219, PRDX6, ERBB4, NOL4L, MYOC, SYBU, DLX3, PSCA, ANTXR2, IMP3, CERS6, COG2, SLC25A43, RPS19, RGL2, PALM3, ACBD7,
FGF9, SLC22A25

Low expression (856):
OR5J2, SUOX, KAT5, MRPL34, YES1, CXCL3, NFKBID, GPR180, HECW2, CHST4, ANO10, TTLL10, BLOC1S5, SYTL2, SKIC3, RALB, TNFRSF10A, ZNF519, LOC100129361, OR1D2, CYP24A1, ZNF496, BCAR1, LIMS1, MED21,
ZBTB7A, OSBPL1A, MXD1, GP9, LDLRAD4, SPX, IGSF21, PYGB, CLVS1, KRT71, SEC24A, KRT80, ATP6V1H, DKK4, RIPK2, FN3K, NDUFC1, BACE1, LOC100506944, PIK3C2G, C16orf78, CEACAM19, DDX19A, ACTL6A, SLC36A1,
XCR1, PTGER3, FASTKD2, MAP3K8, CCDC18, PCDHGA2, PLCH1, HAUS2, SNAPIN, B4GALT5, NDUFAF2, RAB39B, STIP1, TBC1D8B, CHCHD1, BRD7, KNOP1, ACMSD, QTGAL, ACSS2, PPM1B, TCIRG1, COX6A1, NXPE3, C5orf63,
SYT15, IARS2, ABCB9, TRIM7, CCNDBP1, ZKSCAN2, OGFOD2, SGO2, UFSP2, CLYBL, TMEM65, SLC61A1, FAM110D, ZBED3, PDE1C, ACP6, MAP4K4, KCNJ8, PANX1, ZBTB40, UBE2V2, ASB5, MARCHF11, GORASP2, SHCBP1,
SIPA1L2, KLHL32, OGG1, TPPP2, ZCCHC3, BCHE, SPRR1A, LSP1, MUL1, DHDDS, FAIM2, ASAP1, CDK5, MEPE, NDUFAF5, POLH, IDUA, FRY, FNIP2, NDST4, SLC5A8, ZFYVE9, STOX1, PLCL1, TBX3,
SBF1, SNRPD3, NDUFS1, BLTP3B, GHR, B3GAT3, PARPBP, SRL, GEMIN7, SLC23A2, GYS1, SELENOI, PHF7, CKB, FSTL3, RNF222, KDM5D, COX15, ITGA9, DDX1, RAB7A, AKNAD1, H1-3, REEP1, C9orf72,
TSPAN11, STXBP3, TIMD4, GARIN5A, CPM, GK, ZDHHC16, PSMB9, LANCL3, NTRK1, CCDC28B, GPR179, CDAN1, PRPSAP1, RTN4IP1, OSGIN2, TSGA10, FFAR3, ASPNAT, KCNB2, CACNG7, PHB1, MAP2K4, TMEM247, AVL9,
NFKBIB, MYBPH, KIF13A, FILIP1L, ATG12, MARVELD3, NUPR2, IL7R, GREM1, PEPD, FHOD3, DIPK2A, MGME1, LSG1, STX6, ITGB1BP1, NREP, SH2D1A, SRR, RNF6, KCNRG, ADORA2A, MAPKAPK3, DEPDC5, INTS11,
PNLIPRP1, CFAP97, PDIA5, TP53I13, TFDP2, TRIM16, HEXIM2, GATAD1, MOB4, ZFP1, BCAS3, GLRX, PHYKPL, ACAD9, DNAH8, ANKLE1, FLYWCH1, PACSIN3, GGA3, NEURL2, CHD9, IGSF9B, C2orf42, PSEN2, PDE12,
MGAT5, ANKRD34B, CHPF, NXT2, ANKS1A, PMEPA1, SLC22A23, DPYSL2, CA8, DENND5B, LOXL3, NDUFB10, FAM221B, PPM1K, RXYLT1, PKN3, FOXRED2, HIPK1, CC2D1B, SACK1E, TONSL, TSC22D3, RHOA, ASPM, PHOX2A,
ELOVL6, MSH5, EHMT1, NIPSNAP2, PTCHD4, MAP3K4, WDR41, TNFSF14, ATP5MJ, NSMAF, EIF5A2, OR51I2, ARHGEF15, CASP9, FAM8A1, MOSPD2, IGF1, LRRC10B, IDE, STK38L, ARID3A, BATF2, SPTSSB, CDS1, MVB12A,
G6PD, TOB2, CNTNAP1, MSH6, ANKS6, ABCA7, CHML, CAST, LPCAT1, ADIPOR2, MRPL47, PCSK7, KCNA1, ATAD5, SNX6, ESPL1, ABHD10, NANOS3, UBE2D1, PWWP2B, SCRT2, TAB3, FZR1, DGKA, PSME4,
TRMT112, ACYP2, KNSTRN, DTX3, ATG3, KLHL7, ZDHHC21, RNF220, IFT70B, FOXN4, COX7B, HLTF, TAFA4, NAP1L4, USP19, WFIKKN1, RNF166, ZDHHC9, UTP3, PKIB, RNF103, SLC25A12, APLP2, MRPS28, AGPAT3,
TMEM33, METRN, UBE2E2, TMEM74, PAQR8, FAM217B, SERF2, RPS6KB2, ZNF354B, DIP2B, LMF1, FBXL17, OR4M1, CHTF18, FBXO27, AUH, RSBN1L, TBX21, TRIM6-TRIM34, ODAM, MRPS10, RASA4, C1QL4, ZNF420, VEPH1,
PRKRA, TP53INP2, SNRK, PHKG2, DAND5, VEGFB, SHROOM4, POLR3K, OR2T8, C10orf71, PSIP1, VPS9D1, NDUFB5, LUZP2, FTH1, RASSF6, JAKMIP2, N4BP3, GATAD2A, ATL2, TWIST2, DNMT3A, SLAMF1, CEP164, ATP5F1C,
S100A4, ZFHX4, CDYL2, SNN, COX5A, INSIG2, SLC12A4, CCL13, ARFGEF3, CD82, CERK, SYNDIG1, H3C15, AADACL4, LIPF, RASSF4, BCL2L13, PSMD13, SEMA7A, CORO6, CAVIN4, SDCBP, MRPL4, NDUFAF8, SPATA31G1,
ST3GAL5, TTPAL, CD109, MED18, CNOT6, CACNB4, PITRM1, BICDL1, SLC10A1, MAP3K11, WFDC1, CTHRC1, C9orf50, RAB33A, DACH2, GRPEL2, EXOC6B, GRID2IP, RUFY4, ZNF628, FUT4, ZNF707, MINPP1, PCDHB8, SUCLG1,
CHRDL1, DDIT3, NHLRC2, IL11RA, STXBP1, MIA3, C17orf67, NANOG, TTLL5, ZNF182, CRACR2B, SDF4, ITGA8, ITGA7, ARHGEF1, CLEC5A, STX11, KRT32, NSMCE2, MAGEA11, MIF, TPST2, ADAM11, DSTN, PSMC3,
LOC152586, DCT, SLC25A39, PSMB6, RASGRP2, PAIP2B, NTAQ1, COPRS, ZNF32, FUNDC2, MAPK11, RALGAPA2, ADAMTS1, LRRC8C, PLEKHG3, TBCD, MEOX1, CATSPER1, PRKAG1, CMC2, PSTPIP1, S1PR4, KCNIP4, PFN1, CASTOR2,
OR1S1, TIMM21, VPS36, CDR2L, UBE2D3, LGALS3, CARMIL1, C8G, INPP5B, TLN1, CHRNA9, HIP1R, UNC13A, PPA1, GLI1, STX17, ADRA1D, BPNT1, OR5I1, CPEB2, THOC7, RUVBL2, CCDC138, NR1H2, SNRNP35,
CNNM2, GPBP1L1, PHACTR3, ZMAT5, PIKFYVE, MFN2, KXD1, CLCN2, ADAMTSL3, FRYL, PLCXD2, PTPN9, KCTD20, ASIC5, LLGL1, SERINC4, FCN1, ENDOU, GRK4, PLBD2, ARPC2, UROD, RAD1, NPLOC4, CREB3,
SERINC1, UMODL1, SLC20A1, SCN1B, SNX29, HCN2, ZNHIT2, ITFG2, TBC1D5, APOBR, RECQL5, BTF3L4, SNX13, NALF1, EDEM2, CTRC, MRPL16, GALNT9, FAM185A, ACP1, ARHGEF17, SH2D1B, PPP1R3F, STARD6, FSHR,
MYO3B, FOXN2, CDHR3, CDK2AP2, PTP4A3, MEFV, MRPL37, PRSS37, ATP6AP1, STX12, SYDE2, ZNF169, MAGEE1, MYB, ADPRH, DPT, MGST3, PSMA5, PGGHG, LTC4S, TMEM132C, MARCHF5, KCNH2, HERC3, FAM168B,
C17orf58, TICRR, ACOT1, GUCY2D, GIMAP4, SMCO1, CTBP1, NOC3L, DLC1, LHFPL6, HIBCH, SLC20A2, THTPA, NLRP9, DTNBP1, FGF18, DIPK1B, HEATR3, KRT82, NUDT18, PHLPP1, OSBPL3, ADAMTSL4, LSM10, EDN1,
NMNAT1, TEKTL1, KIFC3, NIPSNAP1, BDP1, PANK4, FBXO33, SLC2A8, STAT2, SNAP25, WNT8B, HSD3B1, EPS15, DESI1, UTP11, KBTBD3, RPP30, MTPAP, PLCXD3, BLTP2, STRN, CUL5, THNSL2, LIN28B, ZFP30,
RCC2, DAZAP2, CDADC1, EBPL, NAALADL1, SOWAHB, YARS2, MTIF3, TBC1D24, NIPAL1, SLC18A2, SPEM2, FBXO21, RNF14, HGS, BIN3, ERGIC2, TCF15, PM20D1, SYVN1, KLRG1, INPP5J, CHODL, ERVFRD-1, TIMM23,
CXXC4, SP2, PSTK, SEPHS1, PATZ1, SPTLC2, TBC1D10C, HOXB5, SNX19, NDUFA7, OR52B4, ATRX, GLS2, LAPTM4B, PDCL3, RORC, NFASC, ZNF446, PRPF18, KRT6B, ZNF687, PHF8, ARHGEF2, FKBP3, INHBB,
SESTD1, TRMT11, ACSL5, TBX20, GPHA2, CD3G, FAM78B, SPR, SLC7A7, ARSK, LRRFIP1, USP8, AGMO, AARD, PAFAH1B3, MTHFD1, UGCG, RAF1, CNTFR, SLC27A5, INTS12, HOXA5, DDX27, SELE, TRPC3,
PAX4, CEP295, DCP2, KCNA2, ZFP82, CCDC198, TMEM266, CHPF2, PPTC7, ATP5PB, PKD1L2, BRSK2, HOXB13, SLC9B2, CLPTM1, PPP1CB, C4orf17, KLHDC8A, VMP1, CPTP, DAO, FRMD4B, FGF16, POU3F4, FRMPD4,
CEP126, SNPH, VPS35L, HMGXB4, PDCD6IP, FAAP20, DAXX, PDCD6, GHRL, GTSE1, TRIM2, NME5, KCNMB1, ADAM10, GPR158, TNFRSF21, SLC38A2, HCN4, ZNF266, INPP5A, NOG, TNFAIP6, CERT1, CENPC, CBFA2T2,
SLC9D1, ASB10, CCL1, COG5, GOT2, GNB3, LOC728637, MYBPHL, FLT3, WDFY2, EOGT, TBC1D31, ZNF787, PRORP, BUD23, RAB31, PDE8A, METTL5, DUSP4, DHX35, ASB13, ARHGAP15, ZBTB6, SPNS3, ZNF106,
RPH3A, PHYH, TRIM66, SLC6A14, TTLL1, NIPAL4, ETV3, FKBP2, ZBTB4, DDX49, PLEKHM2, ITGA5, RRAGA, LRRC47, ATP5MC3, IL4I1, WARS2, SMARCD2, GUCY1A2, PRKAR1B, ADAMTS18, DHRS9, DAP3, GRSF1, TUBGCP6,
CDH20, ADPRM, SAMD4B, CHAC2, GSR, MPEG1, ITPRID1, BEAN1, SNRPN, DGLUCY, SEC14L4, ADAM21, TEX264, POPDC2, CHST10, CNKSR3, PSME3IP1, MDGA1, HEY1, POLD4, NOL7, AREG, SCGN, NPC1, LPAR3,
RIC3, MAP1LC3A, GADD45GIP1, IFNLR1, LPAR6, RND1, LOC102723899, DYNC1I1, EML3, AGRN, SNAP91, ABT1, TMEM185A, KCNH6, GASK1B, CLEC4M, PEX11B, PIGK, TRAPPC11, AKR1B1, BICD2, XK, BACH2, GBF1, MARS2,
CXXC5, ALPI, TMEM52B, RMND5A, SSBP3, EPHB1
